# sphingolipidosis

Organism: Mus musculus
Source: Alliance of Genome Resources disease annotations
Evidence codes: IEA electronic annotation

A lipid storage disease characterized by functional deficiencies in the enzymes needed for lysosomal degradation of sphingolipid substrates.

Associated genes (4):
- Spns3 (SPNS lysolipid transporter 3, sphingosine-1-phosphate (putative)): implicated via orthology, IEA based on spin (Dme)
- Asah1 (N-acylsphingosine amidohydrolase 1): implicated via orthology, IEA based on ASAH1 (Hsa)
- Spns2 (SPNS lysolipid transporter 2, sphingosine-1-phosphate): implicated via orthology, IEA based on spin (Dme)
- Spns1 (SPNS lysolipid transporter 1, lysophospholipid): implicated via orthology, IEA based on spin (Dme)

Further genes annotated to more specific terms (26):
- Tnf (tumor necrosis factor)
- Gla (galactosidase, alpha)
- Glb1 (galactosidase, beta 1)
- Psap (prosaposin)
- Gm2a (GM2 ganglioside activator protein)
- fm (foam cell reticulosis)
- Galc (galactosylceramidase)
- Psapl1 (prosaposin-like 1)
- Gba1 (glucosylceramidase beta 1)
- Arsa (arylsulfatase A)
- Npc2 (NPC intracellular cholesterol transporter 2)
- Chit1 (chitinase 1)
- Sumf1 (sulfatase modifying factor 1)
- Pklr (pyruvate kinase liver and red blood cell)
- Il1a (interleukin 1 alpha)
- Apoe (apolipoprotein E)
- Hexa (hexosaminidase A)
- Vdr (vitamin D (1,25-dihydroxyvitamin D3) receptor)
- Mal (myelin and lymphocyte protein, T cell differentiation protein)
- Ace (angiotensin I converting enzyme)
- Smpd1 (sphingomyelin phosphodiesterase 1, acid lysosomal)
- Naga (N-acetyl galactosaminidase, alpha)
- Npc1l1 (NPC1 like intracellular cholesterol transporter 1)
- Hexb (hexosaminidase B)
- Npc1 (NPC intracellular cholesterol transporter 1)
- Agt (angiotensinogen)

Identifier: DOID:1927
Synonyms: sphingolipidoses; sphingolipid storage disease; sphingolipid storage diseases
Parent terms: is a Lysosomal Storage Diseases, Nervous System; is a lipid storage disease
Child terms with annotated genes: mucosulfatidosis (1); Farber lipogranulomatosis (1); metachromatic leukodystrophy (4); Krabbe disease (2); Fabry disease (6); Niemann-Pick disease (5); Gaucher's disease (5); gangliosidosis (4); sea-blue histiocytosis (1); Sulfatidosis (5)
